Organism: Homo sapiens
Source: ChEA3 tissue library, adipose
Content: genes co-expressed with the factor in samples of this tissue

Co-expressed genes (300):
LRTM2, UPK2, LRFN2, C16orf96, HRH3, NALF2, KCND1, RP11-147B8.4, CICP11, KRT16P3, RP11-798K23.3, AC023491.2, ADGRA1, HTR1A, PNCK, TTC9B, HSPB9, KLK6, IGFL1, HM190170.1, KRTAP10-9, RP11-1223D19.5, IFNL3, CYP2A7P1, PHOX2B,
ESPNP, POM121L3P, TAS1R2, SLC6A10P, KCNC3, DNAJB8, OR7E129P, ZFHX2, TBC1D3P2, DISP3, FOXG1, PRR21, RSPH6A, TTBK1, ZIC3, PADI1, RP11-24M17.5, LL0XNC01-16G2.1, KLK3, CT476828.20, LHFPL4, LCN9, PRRT1, MFRP, CYP2F1,
U82671.8, DUSP15, SDK2, SPATA31B1P, AC018865.5, CYP2A13, OR7E145P, SPATA31D3, SACK1C, KCNH2, GOLGA6D, CABP2, C19orf84, RASGEF1A, PSD2, RUFY4, RP11-216N14.5, SRPK3, PIANP, ABCD1P2, GFY, SPATA31E1, NUTM1, OPTC, C3P1,
PLK5, AMHR2, STYXL2, PAQR6, MYADML, ACTL11P, KCNC1, PRSS56, ALG3P1, DUOXA1, SPATA31E2P, GARIN6, PALM3, CUX2, MAGEC3, MAGEA4, NXPH1, DDX11L1, ODAD3, AC069513.1, CRMP1, KLHL40, TULP1, FBN3, CT476828.21,
CT476828.5, RP11-404K5.2, ST8SIA2, VAX1, RTP5, WNT10A, REXO1L6P, USP17L13, TRIM46, KRTAP10-2, RP11-424E7.3, FGF22, CDHR2, IGFN1, SPANXN2, CPNE6, RP11-989E6.11, JPH3, SYT3, OTOF, NTRK1, CARMIL3, TBX6, SYNPO2L, PRR36,
ADGRB1, GRIN1, POU4F1, OR14J1, GRK1, FAM131B, CCDC33, EIF4E1B, RTL4, EMX1, OR7E121P, HCN4, KRTAP10-10, KLK2, RP11-1379J22.7, KRT9, CFAP99, CAPN12, NEUROG1, SPDYE14, C20orf144, DDX11L16, WNT9A, NRG3, RIIAD1,
KRT17P4, KASH5, PNMA5, FOXP3, DMBX1, TBC1D21, RCVRN, ATP1A3, CDK5R2, HPCA, LILRP1, RP11-1023L17.2, SLC18A3, CCER2, CACNB1, ZDHHC22, RP11-823P9.3, MYBPC2, CELSR3, OTOG, GOLGA8EP, PCARE, OR2AT2P, PRDM16, PROB1,
U82695.5, RP11-305F5.2, USP17L11, CCDC87, RP11-605F14.2, OR10H5, SLC7A9, KLHL35, RP11-98J23.1, SPACA6, PPP2R2C, DNM1P31, BEGAIN, COL11A2, SYT8, LCN12, GJB4, MUC6, GPR179, KCNJ12, GGTLC3, BPIFB3, TMEM91, NAT16, SDR42E2,
KRTAP10-11, TLX1, ELAVL1, KLK4, MTCO3P43, KLK15, SGCA, OR7G2, HTR3C, SLC26A9, TUBB4A, FGD5P1, RP11-814E24.1, SLC6A3, GABRQ, EPHA8, B4GALNT1, MAPK4, CERS1, GRM4, DUX4L19, OR7E59P, AC006427.2, SLC6A7, FGFR4,
KCNH3, KCNAB3, GOLGA6L22, CD164L2, TMEM235, NCAN, IGDCC3, NOTUM, MMP11, B3GALT5, ANKRD60, USP17L6P, SPATA31E3P, TNFRSF13B, TLCD3B, IGLON5, WFIKKN1, ADAMTS7P3, GPR3, BCRP3, DNAAF3, ELAVL2, RP11-439M15.1, KLF5, AQP6,
ASB10, ONECUT1, GLI1, LPA, CHD5, DUSP13B, SHD, PACSIN1, SSX13P, ONECUT3, MAGIX, GPC2, SCN5A, MSLNL, PROM2, AC027612.4, SLC26A10P, SLC22A8, GDPD2, GOLGA8UP, CPN1, CAPN13, TNNT2, MPIG6B, CACNB3,
MEX3A, B4GALNT3, ABC13-47488600E17.1, RYR1, VANGL2, PRSS33, CSDC2, PROCA1, CRACD, CTB-88F18.2, ATAT1, DNM1P34, ICAM5, PAX4, TMPRSS6, RP11-638L3.4, C6orf132, RD3, ASIC4, WFIKKN2, APOC2, MYO18B, TNNC1, RP11-794P6.2, MTSS2

Transcription factor: FOXO6 (forkhead box O6)
